Disease: focal dystonia
Species: Rattus norvegicus
Database: Rat Genome Database disease ontology annotations
Description: A dystonia that is localized to a specific part of the body.
Identifier: DOID:0050836
Synonyms: focal dystonias; focal dystonia, task-specific; FTSD; Musician's Dystonia; occupational cramp; occupational dystonia
Parent terms: is a dystonia
Child terms with annotated genes: cervical dystonia (47); oculogyric crisis (3); oromandibular dystonia (4); spasmodic dystonia (2); cranio-facial dystonia (1); torsion dystonia 7 (1); dystonia 23 (2); dystonia 24 (1); X-linked dystonia-parkinsonism (1); blepharospasm (4)
Evidence codes: ISO sequence orthology; ISS sequence or structural similarity

Genes annotated directly (2):
- Gch1 (GTP cyclohydrolase 1): ISO from ClinVar PMID:23660475
- Tor1a (torsin family 1, member A): ISS from MouseDO

Further genes annotated to more specific terms (63):
Atp13a2, Otogl, Tbck, Mbd5, Taf1, Naa15, Drd5, Npc1, Lig3, Setd5, Cacna1b, Ebf3, Nexmif, Zbtb20, Pqbp1, Gli3, Actl6a, Kansl1, Atp1a3, mt-Nd4, Cc2d1a, Dok7, Slc25a4, Ano3, Ezh1,
Grin2a, Papss1, Ciz1, Slc25a46, Efemp1, Ptch1, Thap1, RT1-Bb, Kmt2a, Kmt2d, Flt4, Ube2i, Gabrg2, Fbxo7, Epg5, Zbtb10, Map2k1, Gabra3, Pibf1, Hivep2, Col6a3, Mecp2, Actb, Des, Zfp532,
Kmt5b, Trpv4, Piezo2, Kcnq2, Adss1, Cacna1g, Slc2a10, Stag1, Kmt2c, Ryr1, Ugp2, Smarce1, Trpm3
